GO term: sulfur dioxygenase activity
Species: Drosophila melanogaster
Database: Gene Ontology annotations
Description: Catalysis of the reaction: S-sulfanylglutathione + O2 + H2O = sulfite + glutathione + 2 H+.
Identifier: GO:0050313
Synonyms: sulphur dioxygenase activity
Parent terms: is a oxidoreductase activity, acting on single donors with incorporation of molecular oxygen, incorporation of two atoms of oxygen
Aspect: molecular function
Evidence codes: IBA biological aspect of ancestor; IEA electronic annotation; ISS sequence or structural similarity

Genes annotated directly (1):
- CG30022 (uncharacterized protein): enables, IEA; ISS; IBA
